microRNA set: proton-transporting ATP synthase activity, rotational mechanism (GO:0046933)
Species: Homo sapiens
Database: miEAA, GO Annotations indirect mature

microRNAs (182):
hsa-let-7a-5p, hsa-let-7b-5p, hsa-let-7c-5p, hsa-let-7e-5p, hsa-let-7f-5p, hsa-miR-1-3p, hsa-miR-100-5p, hsa-miR-101-3p, hsa-miR-10a-5p, hsa-miR-1185-5p, hsa-miR-1228-3p, hsa-miR-1229-3p, hsa-miR-1231, hsa-miR-1233-5p, hsa-miR-125a-5p, hsa-miR-125b-2-3p, hsa-miR-125b-5p, hsa-miR-1267, hsa-miR-128-3p, hsa-miR-1287-5p, hsa-miR-1288-5p, hsa-miR-1289, hsa-miR-1290, hsa-miR-1292-3p, hsa-miR-1301-3p,
hsa-miR-134-3p, hsa-miR-139-3p, hsa-miR-149-5p, hsa-miR-151a-5p, hsa-miR-16-5p, hsa-miR-17-5p, hsa-miR-181b-5p, hsa-miR-181d-5p, hsa-miR-182-5p, hsa-miR-1827, hsa-miR-186-5p, hsa-miR-18a-3p, hsa-miR-18b-3p, hsa-miR-1908-5p, hsa-miR-1910-3p, hsa-miR-192-5p, hsa-miR-193b-3p, hsa-miR-194-3p, hsa-miR-196a-5p, hsa-miR-196b-5p, hsa-miR-1972, hsa-miR-200c-3p, hsa-miR-205-3p, hsa-miR-206, hsa-miR-20a-5p,
hsa-miR-215-5p, hsa-miR-216a-3p, hsa-miR-216a-5p, hsa-miR-218-5p, hsa-miR-219b-3p, hsa-miR-23a-3p, hsa-miR-23b-3p, hsa-miR-24-3p, hsa-miR-26a-5p, hsa-miR-296-3p, hsa-miR-302f, hsa-miR-30b-5p, hsa-miR-30e-5p, hsa-miR-31-5p, hsa-miR-3123, hsa-miR-3135b, hsa-miR-3146, hsa-miR-3157-3p, hsa-miR-3167, hsa-miR-3181, hsa-miR-3198, hsa-miR-320a-3p, hsa-miR-320b, hsa-miR-324-3p, hsa-miR-324-5p,
hsa-miR-331-3p, hsa-miR-339-3p, hsa-miR-340-3p, hsa-miR-3605-5p, hsa-miR-3613-3p, hsa-miR-3655, hsa-miR-367-5p, hsa-miR-3679-5p, hsa-miR-3681-3p, hsa-miR-3689d, hsa-miR-3714, hsa-miR-371a-5p, hsa-miR-371b-5p, hsa-miR-372-5p, hsa-miR-373-5p, hsa-miR-374a-5p, hsa-miR-377-5p, hsa-miR-383-3p, hsa-miR-3974, hsa-miR-421, hsa-miR-423-5p, hsa-miR-4257, hsa-miR-4269, hsa-miR-4288, hsa-miR-4294,
hsa-miR-4309, hsa-miR-4318, hsa-miR-4423-5p, hsa-miR-4446-5p, hsa-miR-4457, hsa-miR-4514, hsa-miR-4524b-3p, hsa-miR-4534, hsa-miR-4536-5p, hsa-miR-4537, hsa-miR-4640-5p, hsa-miR-4645-5p, hsa-miR-4648, hsa-miR-4649-3p, hsa-miR-4654, hsa-miR-4671-5p, hsa-miR-4673, hsa-miR-4692, hsa-miR-4726-5p, hsa-miR-4755-3p, hsa-miR-4769-5p, hsa-miR-4777-5p, hsa-miR-484, hsa-miR-5091, hsa-miR-513b-5p,
hsa-miR-518d-5p, hsa-miR-518e-5p, hsa-miR-518f-5p, hsa-miR-519a-5p, hsa-miR-519b-5p, hsa-miR-519c-5p, hsa-miR-520c-5p, hsa-miR-522-5p, hsa-miR-523-5p, hsa-miR-526a-5p, hsa-miR-548c-3p, hsa-miR-5582-5p, hsa-miR-5583-3p, hsa-miR-5693, hsa-miR-6086, hsa-miR-613, hsa-miR-6134, hsa-miR-615-3p, hsa-miR-616-5p, hsa-miR-624-3p, hsa-miR-629-3p, hsa-miR-632, hsa-miR-6499-3p, hsa-miR-6501-5p, hsa-miR-6508-3p,
hsa-miR-6511a-5p, hsa-miR-6514-5p, hsa-miR-6516-5p, hsa-miR-652-3p, hsa-miR-6715b-5p, hsa-miR-6753-3p, hsa-miR-6778-5p, hsa-miR-6781-5p, hsa-miR-6815-5p, hsa-miR-6827-3p, hsa-miR-6840-3p, hsa-miR-6851-5p, hsa-miR-6853-5p, hsa-miR-6865-5p, hsa-miR-6870-3p, hsa-miR-6877-5p, hsa-miR-6880-5p, hsa-miR-6895-5p, hsa-miR-7107-3p, hsa-miR-7160-5p, hsa-miR-7162-3p, hsa-miR-744-3p, hsa-miR-744-5p, hsa-miR-7847-3p, hsa-miR-7977,
hsa-miR-8082, hsa-miR-876-5p, hsa-miR-877-3p, hsa-miR-877-5p, hsa-miR-92a-3p, hsa-miR-93-5p, hsa-miR-99a-5p
